Organism: Homo sapiens
Source: DisGeNET, all sources
Class: Neoplastic Process

Score below 0.1, mostly text-mined (9):
CDKN2A, CDKN2B, STMN1, MKI67, TNKS, MBD2, ADIPOQ, MIB1, ZBTB7C

Disease: Atypical meningioma
UMLS: C0431122
